Organism: Homo sapiens
Source: Enrichr library DSigDB
Set type: genes related to a drug: targets, kinase assay hits, perturbation signatures and literature links
Resource: http://tanlab.ucdenver.edu/DSigDB/DSigDBv1.0/

Genes (16):
AHR, AKR1C2, AR, CFTR, CXCL8, CYP19A1, CYP1A1, HCRTR1, HMOX1, IDH1, NFE2L2, NQO1, PADI4, SENP8, TDP1, UGT2B11

Gene set: 2-Aminophenol CTD 00001297
